non-small cell lung carcinoma
Homo sapiens, GenCC gene-disease validity submissions

Identifier: MONDO:0005233

Genes (1):
- EGFR (epidermal growth factor receptor): definitive (autosomal dominant, ClinGen) PMID:16258541 PMID:17671201
